Gene set: Ganglioside GD2 (d18:0/18:1(11Z))
Species: Homo sapiens
Database: Harmonizome dataset HMDB Metabolites of Enzymes
Link: http://www.hmdb.ca/metabolites/HMDB11841
Set type: metabolite
Association: protein-metabolite associations by manual literature curation
Measurement: association by literature curation

Genes (39):
B3GALT5 B3GNT5 CD1A CD1B CD1C CD1D CD1E CPTP GBA2 GBGT1 GLTP GLTPD2 GM2A GPAA1 LBP NPC2 PIGA PIGB PIGC PIGF PIGG PIGH PIGK PIGL PIGM
PIGN PIGO PIGP PIGQ PIGS PIGT PIGU PIGV PIGW PIGX PIGY PIGZ PLEKHA8 PLEKHA8P1
